Organism: Gallus gallus
Source: Gene Ontology annotations
Aspect: biological process
Evidence codes: IEA electronic annotation

Genes annotated directly (1):
- LOC395944 (voltage-gated sodium channel SNS): involved in, IEA

Further genes annotated to more specific terms (1):
CACNA2D1

GO term: bundle of His cell action potential
An action potential that occurs in a bundle of His cell.
Identifier: GO:0086043
Synonyms: bundle of His cardiac muscle cell action potential
Parent terms: is a cardiac muscle cell action potential; part of bundle of His cell to Purkinje myocyte signaling
Child terms with annotated genes: membrane depolarization during bundle of His cell action potential (1)
